Gene set: axial mesoderm morphogenesis (GO:0048319)
Species: Danio rerio
Database: FishEnrichr library GO Biological Process GeneRIF
Set type: genes linked to the term through PubMed papers that mention both

Genes (9):
bmp2b, cdx4, cyp26a1, fgf3, msgn1, myf5, ptk7b, tbx16, zmiz2
